Relations of Homo sapiens LEAP2 in MSigDB transcription factor motif sets, through Pathway Commons

LEAP2 has its expression controlled by CEBPG; GATA3; HNF1A; HNF4A; MEF2A; NR3C1; ZEB1.